# SIRT6

Organism: Homo sapiens
Source: Enrichr library Transcription Factor PPIs
Set type: proteins that physically interact with the named protein or belong to its complex

Genes (15):
- ABCF2 (ATP binding cassette subfamily F member 2)
- CCNDBP1 (cyclin D1 binding protein 1)
- CHD3 (chromodomain helicase DNA binding protein 3)
- ELF5 (E74 like ETS transcription factor 5)
- FAF1 (Fas associated factor 1)
- NR0B2 (nuclear receptor subfamily 0 group B member 2)
- POU5F1 (POU class 5 homeobox 1)
- RELA (RELA proto-oncogene, NF-kB subunit)
- SKP2 (S-phase kinase associated protein 2)
- TAT (tyrosine aminotransferase)
- UBC (ubiquitin C)
- UBE2D1 (ubiquitin conjugating enzyme E2 D1)
- VIM (vimentin)
- XRCC5 (X-ray repair cross complementing 5)
- XRCC6 (X-ray repair cross complementing 6)
